Organism: Mus musculus
Source: Rat Genome Database disease ontology annotations
Evidence codes: IDA direct assay; IEP expression pattern; IMP mutant phenotype; ISO sequence orthology

Genes annotated directly (80):
- Adnp (activity-dependent neuroprotective protein): ISO from ClinVar PMID:25741868
- Adrb1 (adrenergic receptor, beta 1): ISO PMID:18275933; ISO PMID:21958237
- Ager (advanced glycosylation end product-specific receptor): ISO PMID:22795565; ISO PMID:22924807
- Alpl (alkaline phosphatase, liver/bone/kidney): ISO from ClinVar PMID:10332035
- App (amyloid beta precursor protein): ISO PMID:28285126
- Ccl2 (C-C motif chemokine ligand 2): ISO PMID:17876613
- Ccr1 (C-C motif chemokine receptor 1): IMP PMID:20053385
- Cd14 (CD14 antigen): ISO PMID:17565820
- Cd274 (CD274 antigen): ISO PMID:32346701
- Cd40lg (CD40 ligand): ISO PMID:22523383
- Cdkn2a (cyclin dependent kinase inhibitor 2A): ISO from ClinVar PMID:10070944
- Chek2 (checkpoint kinase 2): ISO from ClinVar PMID:10617473
- Cldn1 (claudin 1): ISO PMID:22092031
- Col2a1 (collagen, type II, alpha 1): ISO from ClinVar PMID:28492532
- Col9a1 (collagen, type IX, alpha 1): ISO from ClinVar PMID:25741868
- Crp (C-reactive protein, pentraxin-related): ISO from CTD PMID:20011938
- Ctsk (cathepsin K): ISO from ClinVar PMID:24767306
- Cxcl12 (C-X-C motif chemokine ligand 12): ISO PMID:18454663
- Cxcl2 (C-X-C motif chemokine ligand 2): ISO PMID:20096665
- Cyp1a1 (cytochrome P450, family 1, subfamily a, polypeptide 1): ISO PMID:15491310
- Dmd (dystrophin, muscular dystrophy): ISO from ClinVar PMID:28492532
- Elane (elastase, neutrophil expressed): susceptibility, ISO PMID:21796505
- Etfdh (electron transferring flavoprotein, dehydrogenase): ISO from ClinVar PMID:16510302
- Fbn1 (fibrillin 1): ISO from ClinVar PMID:17657824
- Flna (filamin, alpha): ISO from ClinVar PMID:25741868
- Fmod (fibromodulin): IEP PMID:15196146; ISO PMID:15196146
- Gc (vitamin D binding protein): ISO from ClinVar PMID:25741868
- Ggt1 (gamma-glutamyltransferase 1): ISO from CTD PMID:12747453
- Gnrh1 (gonadotropin releasing hormone 1): ISO PMID:15490304
- Gstm1 (glutathione S-transferase, mu 1): ISO PMID:15491310
- Hmgb1 (high mobility group box 1): ISO PMID:24692854
- Ifngr1 (interferon gamma receptor 1): ISO PMID:20655098
- Il10 (interleukin 10): ISO PMID:23843954 | treatment, IEP PMID:27795360; ISO PMID:30405072
- Il1a (interleukin 1 alpha): ISO PMID:22795294
- Il1b (interleukin 1 beta): ISO PMID:21796505; ISO PMID:22795294; ISO PMID:23167849 | treatment, IEP PMID:27795360; ISO PMID:24586097
- Il1rn (interleukin 1 receptor antagonist): ISO PMID:22795294 | susceptibility, ISO PMID:22795294
- Il33 (interleukin 33): IEP PMID:25808546 | severity, IDA PMID:25808546
- Il6 (interleukin 6): susceptibility, ISO PMID:17209781 | treatment, IEP PMID:27795360
- Jak1 (Janus kinase 1): treatment, IDA PMID:26825585; IEP PMID:23333931
- Lbp (lipopolysaccharide binding protein): ISO PMID:23730973
- Ltc4s (leukotriene C4 synthase): treatment, ISO PMID:33491771
- Mars1 (methionine-tRNA synthetase 1): ISO from ClinVar PMID:25741868
- Met (met proto-oncogene, receptor tyrosine kinase): ISO PMID:16827730
- Mir143 (microRNA 143): severity, ISO PMID:31021403
- Mme (membrane metallo endopeptidase): ISO PMID:28285126
- Mmp13 (matrix metallopeptidase 13): ISO PMID:19393988
- Mmp1a (matrix metallopeptidase 1a (interstitial collagenase)): ISO PMID:11876270
- Mmp1b (matrix metallopeptidase 1b (interstitial collagenase)): ISO PMID:11876270
- Mmp2 (matrix metallopeptidase 2): ISO PMID:16845949
- Mmp3 (matrix metallopeptidase 3): ISO PMID:19961752
- Mmp9 (matrix metallopeptidase 9): ISO from CTD PMID:22808498
- Mpv17 (MpV17 mitochondrial inner membrane protein): ISO from ClinVar PMID:23714749
- Myh11 (myosin, heavy polypeptide 11, smooth muscle): ISO from ClinVar PMID:25741868
- Nampt (nicotinamide phosphoribosyltransferase): ISO PMID:26456152
- Ntrk1 (neurotrophic tyrosine kinase, receptor, type 1): ISO PMID:20200421
- Parp1 (poly (ADP-ribose) polymerase family, member 1): IMP PMID:14630900
- Pdcd1 (programmed cell death 1): ISO PMID:32346701
- Pecam1 (platelet/endothelial cell adhesion molecule 1): IEP PMID:21979132
- Pepd (peptidase D): ISO from ClinVar PMID:12384772
- Phex (phosphate regulating endopeptidase homolog, X-linked): ISO from ClinVar PMID:25741868
- Pigo (phosphatidylinositol glycan anchor biosynthesis, class O): ISO from ClinVar PMID:28492532
- Pms2 (PMS1 homolog2, mismatch repair system component): ISO from ClinVar PMID:17576681
- Postn (periostin, osteoblast specific factor): ISO PMID:24212842
- Ppara (peroxisome proliferator activated receptor alpha): ISO PMID:21253492
- Rfxank (regulatory factor X-associated ankyrin-containing protein): ISO from ClinVar PMID:28492532
- Ripk3 (receptor-interacting serine-threonine kinase 3): treatment, IDA PMID:31758083
- Runx1 (runt related transcription factor 1): ISO from ClinVar PMID:23753029
- Siae (sialic acid acetylesterase): ISO from ClinVar PMID:17576681
- Stat1 (signal transducer and activator of transcription 1): treatment, IDA PMID:26825585
- Stat3 (signal transducer and activator of transcription 3): treatment, IDA PMID:26825585
- Tgfbr2 (transforming growth factor, beta receptor II): ISO from ClinVar PMID:25741868
- Tlr4 (toll-like receptor 4): ISO from ClinVar PMID:25741868
- Tmem126b (transmembrane protein 126B): ISO from ClinVar PMID:25741868
- Tnf (tumor necrosis factor): treatment, ISO PMID:24586097
- Trem1 (triggering receptor expressed on myeloid cells 1): ISO PMID:29972971
- Trp53 (transformation related protein 53): ISO from ClinVar PMID:11793474
- Vcam1 (vascular cell adhesion molecule 1): ISO PMID:20065945
- Vdr (vitamin D (1,25-dihydroxyvitamin D3) receptor): ISO from GAD PMID:15118671; ISO from ClinVar PMID:25741868
- Vip (vasoactive intestinal polypeptide): ISO PMID:19792856
- Zfp469 (zinc finger protein 469): ISO from ClinVar PMID:28492532

Genes annotated directly: ISO from ClinVar (8):
mt-Nd4, Cnot1, Col5a1, Gfap, Rere, Prkg1, Chmp2b, Scaf1

Further genes annotated to more specific terms (33):
Gstt1, Ciita, Ctsc, Fgf2, Ppia, Dsg1a, Il1r2, Itgb2, Nes, Tlr3, Ccl7, Il2, Kcnk1, Rac2, Il1rl1, Tlr2, Dsc1, C1rb, Tlr9, Tnfsf11, C1s1, Cxcr2, Ccr2, Dab2ip, Tbx21,
Tnfrsf11b, Ccr3, Col1a1, Il17a, Cxcr4, Mir155, Brinp3, Esr1

Disease: periodontitis
A periodontal disease characterized by progressive destruction of the tooth-supporting apparatus including clinical attachment loss, alveolar bone loss, periodontal pocketing, and gingival bleeding, that is associated with inflammation and dysbiotic plaque biofilms.
Identifier: DOID:824
Synonyms: chronic pericementitis; pericementitis
Parent terms: is a bacterial infectious disease; is a periodontal disease
Child terms with annotated genes: Ehlers-Danlos syndrome periodontal type 1 (1); Ehlers-Danlos syndrome periodontal type 2 (2); aggressive periodontitis (14); periapical periodontitis (11); Chronic Periodontitis (30)
